Organism: Mus musculus
Source: miEAA, miRWalk Pathways mature

microRNAs (16):
- mmu-miR-124-3p
- mmu-miR-136-5p
- mmu-miR-15a-5p
- mmu-miR-181a-5p
- mmu-miR-190a-5p
- mmu-miR-24-3p
- mmu-miR-26a-5p
- mmu-miR-30e-5p
- mmu-miR-340-5p
- mmu-miR-34b-5p
- mmu-miR-425-5p
- mmu-miR-466h-5p
- mmu-miR-541-5p
- mmu-miR-758-3p
- mmu-miR-7b-5p
- mmu-miR-9-5p

microRNA set: mmu00510 N Glycan biosynthesis
